MP_ANEMIA
Mus musculus, MSigDB 2026.2.Mm, Mammalian Phenotype Ontology

less than normal levels of red blood cells and/or hemoglobin within red blood cells, or volume of packed red blood cells in the bloodstream, resulting in insufficient oxygenation of tissues and organs

Exact source: MP:0001577

Members (304):
Rit1 Sgpl1 Klf1 Nek1 Ptch2 Kcne2 Kit Hba-a1 Xpo7 Nfe2l2 Nfe2l1 Pogz Fshr Mdm2 Add1 Trp53 Prom2 Sap30bp Slc40a1 Tlk2 Senp1 Kras Lpin2 Nckap1l Esr2
Ptgs2 Dap3 Atf4 Apc Fcgr3 Ireb2 Mir146 Alox15 Clec1b Nlrp3 Pdcd10 E2f4 Zfpm1 Col4a1 Fcgr1 Rpl27a Blm Lyn Snai2 Atp11c Pklr Slc7a1 Mettl4 Bub1 Eif2ak1
Slc12a4 Epor Arf6 Usp18 Il2 Brd1 Lhx2 Itga2b Ccbe1 L3mbtl3 Sod2 Slc20a1 Cop1 Pou2f1 Egr1 Zc3h12a Bmi1 C9orf72 Ggct Jarid2 Nkx2-5 Ehbp1l1 Pole4 Inha Jak2
Ep400 Mir144 Polg Nfkbia Pgm3 Disc1 Zfp950 Dkc1 Sptb Asxl1 Myo1e Nfe2 Spi1 Relb Med24 Pdgfrb Glmp Rbm38 Ufl1 Tmod1 Ttc7 Foxo3 Picalm Arid4a Itgb3
Unc93b1 Scimp Atp4a Lemd2 Tcea1 Rhbdf1 Ccne1 Rad50 Tmod3 Prdx2 Alas2 Hba-x Bin3 Prkag1 Scarb1 Nmnat3 Lig1 Epb42 Fubp1 Agr2 Exoc6 Mycn Raf1 Tapt1 C1galt1
Flvcr1 Mgme1 Itgb1 Hyal2 Gimap5 Ncor1 Cby1 Zfp36l2 Add2 Cbfa2t3 Kmt2a Gba1 Cdk5rap3 Tnip1 Traf6 Il6st Ten1 Wdr1 Zfp36l1 Trf Inhba Gata2 Notum Kctd1 Shmt2
Pknox1 Rpl5 Npm1 Gulo Dnm2 Osmr Epb41 Xpa Eng Slc4a4 Kdm6a Lama4 Inpp5d Cfh Notch1 Tshr Tal1 Sipa1 Heph Uros Myb Slfn14 Dido1 Fasl Fli1
C3 Gata1 Fgfrl1 Tpi1 Slc28a1 Tmem14c Runx2 Slc4a1 Cp Meis2 Parp2 Rc3h1 Tet2 Tulp3 Slc25a19 Ahsp Fn1 Zfp574 Man2a1 Ctsg Pbx1 Pinx1 Hlx Mgat1 Gpc4
Ssbp2 Epo Samd9l Arhgap1 Map2k4 Gt(ROSA)26Sor Sympk Mpl Rb1 Ldha Dmtn Slc48a1 Fcgr2b Spta1 Mocos Prkab1 Tmprss6 Nemp1 Sf3b1 Mefv Tspan33 Ptpn2 Nfatc1 Plek2 Tiparp
Sh2b3 Rpl38 Foxp3 Mtus1 Nfat5 Tent5c Prdx1 Prkaa1 Erf Unc13d Fbxo7 Cd47 Fermt3 Tnfsf11 Igf2bp1 Il2ra Lgmn Prkg1 Chordc1 Slc11a2 H2-Ab1 Crebbp Nfkb2 Hprt1 Jak1
Ep300 Cdk5rap2 Edaradd C1qbp Rasa3 Tfrc Pus1 Dnase2a Fcer1g Il10 Ifng Wwox Ap4e1 Txnrd2 Lat Smap1 Diaph1 Steap3 Il2rb Rnh1 Hk1 Mapk14 Pdgfb Med30 Mgat2
Plvap Tnfrsf11a Xbp1 Nphp3 Ank1 Klf3 Ikzf1 Lcat Mpv17 Runx1 Kitl Tfr2 G6pdx Bnip3l Cpox Abcg5 N4bp1 Cd59b Ccdc134 Fech Klf2 Ercc2 Tg Mir451a Pbx4
Fancd2 Hmox1 Tmcc2 Rps9
